Organism: Rattus norvegicus
Source: NCI-Nature Pathway Interaction Database, Enrichment Map gene sets
Note: members projected from human orthologs

Genes (3):
Cdh1, Ctnnb1, Jup

Pathway: E-cadherin signaling events
